# DNMT1 (DNA methyltransferase 1)

Organism: Homo sapiens
Source: ChEA3 tissue library, skin
Content: genes co-expressed with the factor in samples of this tissue

Co-expressed genes (300):
TACC3, NSD2, ESPL1, MCM7, MCM5, KIFC1, RPA1, GTSE1, MCM4, LMNB2, TCOF1, TIMELESS, SRRT, LMNB1, FANCA, MKI67, MCM2, POLE, NCAPD2, MTHFD1, POLA2, SNRNP200, NCAPH, INCENP, ZC3H18,
FANCI, CHTF18, FEN1, KIF18B, RECQL4, SSRP1, POLD1, CENPO, TONSL, CDCA5, NUP188, LIG1, UHRF1, MCM3, NUP62, DDX11, PLK1, IPO9, SF3B2, HCFC1, ILF3, ASF1B, KHSRP, ATAD2, CAD,
PPM1G, CHAF1A, PRC1, TUBB, NCAPD3, TPX2, RAVER1, HNRNPM, NCAPG2, TRIP13, WDR62, TMPO, IQGAP3, PFAS, AURKB, TOP3A, TROAP, PTBP1, SMARCA4, TCF19, MCM10, DTL, KPNB1, RFWD3, TUBA1B,
SUPT16H, RACGAP1, SPAG5, ORC1, SMC4, CDC6, DDX12P, SMC1A, MYBL2, MCM6, UBE2S, TRIM28, PRPF8, U2AF2, HNRNPAB, ZWINT, PAICS, TYMS, STIP1, KIF4A, TICRR, MDC1, BUB1B, TOMM40, DHX37,
EWSR1, SF3B3, DHFR, PKN3, EIF4G1, CDC20, ACIN1, SPINDOC, CCT5, PRRC2A, SF3A1, EDC4, KIF22, ELAVL1, AMH, CHERP, THOP1, RNPS1, QSOX2, NDOR1, PRPF19, CLSPN, NUCLEOLIN, HASPIN, HNRNPA2B1,
FANCG, NASP, RTEL1, RRM2, CDT1, PSMD2, CKAP5, DHX9, SYMPK, RANGAP1, CEP131, CCAR2, KIF11, E2F1, ALYREF, FOXM1, WDR5, CENPF, NAA40, TOP2A, PARP1, PELP1, FUS, RP11-424C20.2, MYBBP1A,
HJURP, HNRNPL, CCT7, RP11-551L14.7, DDX39A, EFTUD2, SAFB, SUGP2, PSRC1, CTD-2318O12.1, RCC1, CDCA8, HNRNPUL1, VARS1, XPO6, CTPS1, CCNF, SETD1A, ZBTB12, PPP5C, SF1, DDX54, CIT, TOPBP1, NCLN,
SMC2, CDC45, CALM3, CPSF7, PKMYT1, NUDC, NOL6, DOT1L, ECT2, NRGN, CBX1, KIF2C, SACK1D, GRWD1, NACC1, CCNA2, MEN1, C1QL1, NONO, ELAC2, WBP11, GMPS, ERCC6L, SART1, PRKCSH,
H2AX, MSH6, CTB-50L17.10, DCAF7, CEP55, CHD4, CDC25A, LRRC45, RBM14, NCAPG, NOC2L, RBM10, TUBB4B, AC243687.1, POLA1, TELO2, NETO2, DCAF15, NEURL4, CDH24, SF3A2, XRCC3, YWHAH, GNG13, BOP1,
GANAB, TK1, PCNA, CENPI, RP11-22B23.1, DHX30, WDR6, MELK, SAFB2, BCL2L12, CIP2A, SNRPA, CFL1, KIF7, SMARCD1, GINS4, ATXN2L, EIF5A, SRCAP, SMARCB1, ANP32B, SUV39H1, KIF20A, CARM1, NUF2,
GINS1, USP10, RFC4, HSP90AA1, NUP93, CEP250, TEAD4, PHF19, HSP90AB1, MCM8, PPRC1, SHCBP1, CCT4, GLYR1, KRI1, B4GALNT1, LLGL1, TEDC2, GCN1, PRR11, TMEM201, INTS1, EIF3B, ANLN, BRSK1,
UBTF, EXO1, UBA1, C1QL4, DHX38, SLX4, RRS1, CCHCR1, ABCF1, C21orf58, SF3B4, DNAJC11, TNPO2, PLK4, RANBP3, LRWD1, RFC3, DYNC2I2, SAMD1, DEPDC1B, CEP85, CLN6, ATAD3A, PSMD3, UBE2O
